Organism: Caenorhabditis elegans
Source: Alliance of Genome Resources disease annotations
Evidence codes: IEA electronic annotation; IMP mutant phenotype

Associated genes (1):
- nfu-1 (NFU1 iron-sulfur cluster scaffold homolog, mitochondrial): implicated, IMP (av159) PMID:34449775; IMP (av115) PMID:34449775; IMP (av116) PMID:34449775; 3 more | implicated via orthology, IEA based on NFU1 (Hsa), NFU1 (Sce)

Disease: multiple mitochondrial dysfunctions syndrome 1
A multiple mitochondrial dysfunctions syndrome that is characterized by weakness, respiratory failure, lack of neurologic development, lactic acidosis, and early death, and has material basis in autosomal recessive inheritance of homozygous or compound heterozygous mutation in the NFU1 iron-sulfur cluster scaffold gene on chromosome 2p13.
Identifier: DOID:0080133
Synonyms: MMDS1; NFU1 deficiency; NFU1-related condition
Parent terms: is a autosomal recessive disease; is a multiple mitochondrial dysfunctions syndrome
